Organism: Bos taurus
Source: Gene Ontology annotations
Aspect: biological process
Evidence codes: IEA electronic annotation

Genes annotated directly (1):
- TMC8 (transmembrane channel like 8): involved in, IEA

Further genes annotated to more specific terms (15):
TNFAIP3 THBS1 FAIM RNF34 FAIM2 HMOX1 FGG PMAIP1 BRCA1 GPX1 GRINA A0AAF6ZDH4 GSK3B NOS3 PARK7

GO term: regulation of extrinsic apoptotic signaling pathway via death domain receptors
Any process that modulates the frequency, rate or extent of extrinsic apoptotic signaling pathway via death domain receptors.
Identifier: GO:1902041
Parent terms: is a regulation of extrinsic apoptotic signaling pathway
Regulates: regulates extrinsic apoptotic signaling pathway via death domain receptors
Child terms with annotated genes: negative regulation of extrinsic apoptotic signaling pathway via death domain receptors (12); positive regulation of extrinsic apoptotic signaling pathway via death domain receptors (3); regulation of TRAIL-activated apoptotic signaling pathway (1)
